Clemastine H1-Antihistamine Action
Rattus norvegicus, PathWhiz, Enrichment Map gene sets

Identifier: PW059823
Note: members projected from human orthologs

Genes (7):
- Itpr1 (inositol 1,4,5-trisphosphate receptor, type 1)
- Gnaq (G protein subunit alpha q)
- Hrh1 (histamine receptor H 1)
- Nfkb1 (nuclear factor kappa B subunit 1)
- Prkcb (protein kinase C, beta)
- Gnb1 (G protein subunit beta 1)
- Plcb1 (phospholipase C beta 1)
